# Prdm4 (PR domain containing 4)

Organism: Mus musculus
Source: DoRothEA, low-confidence levels D and E
Confidence scale: A (highest, curated) to E (lowest, predicted from motifs or co-expression)

Confidence E, positive mode of regulation (744):
Sdad1, Ankle2, Rtf1, Eif5, Kctd10, Tmem62, Sos2, Trmt6, Kif2a, Dkc1, Rgp1, Hnrnpk, Metap2, Ddx20, Qng1, Actl6a, Zfp759, Tmem43, Mief1, Nsmaf, Rab5b, D17H6S53E, Nudt21, Supt16, Bag5,
Prmt5, Dcaf1, Ubn1, Snw1, Ammecr1l, Slc3a2, Jade3, Ppp6c, Rbbp5, Abhd5, Cdc42, 2210016L21Rik, Pole3, G3bp2, Xpo7, Mfap1a, Ltap1, Tbk1, Mbtps1, Smu1, Dctn5, Gpr107, Spata2, Map2k4, Usp34,
Zfp729a, Naa20, Ddx18, Enox2, Zfp78, Ftsj3, Usp10, Khsrp, Dync1li2, Xpo5, Tor1b, Cct6a, Eif1ad, Supt4a, Zfp646, Zfp384, Nip7, Gpn1, Ncoa6, Tfb2m, Prkar2a, Dcaf13, Ppp4r3a, Nom1, Zfp91,
Wdr82, Usp32, Nol10, Lrrc47, Wdr53, Scaf8, Trappc10, Slc25a44, Sbno1, Mkrn2, Serpinb8, Bcl7b, Grwd1, Tmem183a, Golga5, Bfar, Ints14, Crnkl1, Ncoa4, Fam168b, Cep120, Lsm14a, Zscan25, Sf3b2, Tsg101,
Usp1, Ankrd11, Ppp2cb, Fbxw2, Kcmf1, Eif2b1, Abce1, Bap1, Rnf19b, Chuk, Drg1, Ireb2, Med14, Atp6v1b2, Map4k4, Nup155, Dap3, Dnajc21, D5Ertd579e, Zfp770, Api5, Rmdn3, Amfr, Map3k3, Terf2,
Sp2, Nup214, Rapgef1, N4bp1, Thap1, Upf2, Polr1b, Epb41l4b, Tinf2, Mapk7, Rpap3, Nkapd1, Aggf1, Wdr20, Spty2d1, Abraxas2, Ankrd17, Jagn1, Ap3b1, Pak2, Kpnb1, Cstf2, Txndc9, Sf3b3, Vps11,
Zranb1, Emc3, Hnrnpf, Utp25, Zdhhc6, Tmem192, Rars1, Zfp777, 1110038F14Rik, Vcpip1, Zfp518b, Atxn1l, Zc3h13, Afg3l2, Trip12, Ggnbp2, Pbrm1, Umps, Psmc1, Tor1a, Mcm3, Immt, Adat1, Virma, Ralgapb,
Arhgap35, Sap130, Strip1, Utp14b, Dlat, Gigyf2, Chmp2b, Utp4, Gcn1, Gosr1, Lin54, Tm2d2, Eif3d, Sec63, Gcc1, Pigh, Ciao1, Wasf2, Dhx8, Bud13, Ubr7, Cdc42bpb, 1110059G10Rik, Dnajc14, Rbm8a,
Arfgef1, Retreg2, Rab22a, Efl1, Khdrbs1, Slc67a2, Trip4, Vps4b, Airim, Ppp4r1, Txndc12, Rsl1d1, Slk, Cdc27, Setx, Ramac, Ywhaz, Kif3b, Atp6v0a2, Gsk3a, Yipf5, Aimp1, Tfam, Rnf6, Yme1l1,
Nufip1, Ndufb8, Sart3, Yipf1, Srp72, Ino80, Ip6k1, Tcp1, Msh6, Kbtbd4, Cul3, Snrnp200, Glg1, Herpud2, Fbxw11, Tbc1d14, Tnpo1, Tgfbrap1, Dync1i2, Pitpna, Gtf2b, Xrn2, Xrcc5, Zdhhc5, Avl9,
Plaa, Vps26c, Stam, Ecpas, Mob1a, Phax, Pa2g4, Mrm2, Riok2, Faf2, Fbxl3, Fbxo38, Gnpnat1, Kdm1a, Noa1, Tnpo3, Trp53rka, Pwp1, Uba2, Ublcp1, Asnsd1, Ap1g1, Taok3, Nup50, Sin3a,
Nrbp1, Prpf19, Bms1, Rab35, Map2k1, Fam222b, Csnk2a2, 6030458C11Rik, Rrp15, Arfgef2, Haus2, Cnot1, Bcap29, Tmf1, Polr3f, Pigc, Zfp729b, Bod1l, Vapa, Riox1, Lrrc42, Fam32a, Sptlc1, Rab8a, Atg5,
Huwe1, Vma12, Ahcyl1, Tomm70a, Fastkd5, Anxa7, Nup50l, Ddx10, Utp3, Crk, Ssrp1, Qtrt2, Usp27x, Nop14, Gpn2, Kat5, Zfp459, Slc4a1ap, Cbll1, Trp53rkb, Mphosph10, Ube3c, Cant1, Prkd3, Iqgap1,
Daxx, Nudcd2, Slc35c1, Dnajb12, Bcl2l13, Stx12, Mrps18c, Vkorc1l1, Sp1, Kdsr, Bltp2, Mocs3, Ubp1, Paxip1, Tyw2, Ywhab, Ubqln1, Dcaf12, Ccdc25, Rc3h2, Ccdc47, Ylpm1, Ncbp2, Eftud2, Pde12,
Setd2, Ppp1r8, Brap, Gtf3c4, Top2b, Ube2z, Gtpbp4, Cct4, Proser1, Ctdp1, Arf3, Zfp712, Zpr1, Eif4g2, Ralbp1, Snx9, Qrich1, Zfp689, Tmem87a, Tsr1, Birc6, Brpf1, Snx2, Ipo5, Nsrp1,
Dctd, Tlk2, Ctnnbl1, Cnot6, Kdm3b, Sf3a1, Aqr, Sprtn, Dclre1b, Ncoa5, Prkdc, Ints5, Ccny, Nsun4, Akap8, Arel1, Eif2s1, Rpusd4, Sap30l, Gatad2a, Hnrnpul1, Rbm8a2, Chd8, Wdr55, Mrpl9,
Utp14a, Hars1, Gnai3, Cand1, Stk24, Hbs1l, Sae1, Brd2, Maco1, Dusp12, Snap29, Gmeb1, Dync1h1, Wdr20rt, Eif3a, Snrpe, Csrnp2, Palb2, Usp24, Aar2, Golga4, Zfp622, Nup153, Tfip11, Canx,
Mettl13, Smap1, Abcf1, Cltc, Zfp458, Polr2c, Tmem127, Slu7, Thumpd3, Ddx52, Tmem184c, Gnb1, Pank2, Sec24c, Rrp1b, Cebpz, Vps26a, Nars1, Zbtb24, Cdc5l, Psmg1, Cdc123, Pithd1, Cct2, Kars1,
Champ1, Eaf1, Fbxo9, Nsmce2, Zfy2, Mtor, Btbd10, Tax1bp1, Bloc1s2, Mfap1b, Prpf18, Rnf41, Esf1, Ube2i, Naa30, Cops3, Gmps, Set, Psen1, Trim26, Caprin1, Pak1ip1, Apc, Trmo, G3bp1,
Gdi2, Zfy1, Snx11, Ctr9, Smcr8, Dedd, Klhl18, Eapp, Itpripl2, Rtl6, Chmp4b, Brd7, Xpot, Dhx9, Frs2, Ppm1g, Nfatc3, Pafah1b1, Dcaf7, Washc5, Dhx32, Tox4, Ric8a, Tcf20, Fbxo45,
Rad1, Utp6, Zfp748, Mepce, Spdl1, Trp53bp2, Sf3a3, Ice1, Aimp2, Phf5a, Baz1b, Rad50, Elf1, Rnf4, Rtcb, Ipo9, Nifk, Ctnnb1, Tgs1, Rae1, Nup98, BC005624, Rxylt1, Usp8, Ptpra,
Mon1b, Patl1, Zfp398, Rnf121, Trappc8, Ap5b1, Psmd13, Tmem185b, Osbp, Ube4a, Ripk1, Zfp763, Shoc2, Med29, Ndc1, Nucleolin, Trim44, Eif4h, Taf5l, Moap1, Rab11fip5, Bud31, Eloa, Btbd1, Slc35e1,
Pdcd10, Eprs1, Mta2, Polr3c, Cul1, Fbh1, Syncrip, Sf3b4, Rnf8, Ddx50, Nras, Rab5a, Sec22c, Supt6, Dhx33, Paip1, Rnf40, Pofut1, Slc30a5, Llph, Mak16, Crkl, Usp39, Mcmbp, Polr2d,
Wapl, Mapkapk5, Raf1, Cul4a, Ythdf2, Ubiad1, Anp32b, Sltm, Dnttip2, Usp38, Cdv3, Rpp38, Usp7, Pabpc1, Ctcf, Dhx38, Zfp800, Ube2q1, Yy1, Fbxo28, Zmat2, Mrfap1, Dhx29, Ttf1, Pogk,
Zbtb2, Nsun2, Topbp1, Cyld, Harbi1, Actr8, Naa15, Ift54, Zscan29, Rnf168, Csde1, Dnajc7, Plrg1, Ptdss1, Hnrnpr, Lsg1, Gtf2f1, Slc35f6, Rnaseh1, Atxn7l3b, Rbm7, Ipo8, Snrpb2, Pdzd8, Atg16l1,
Heatr1, Wdr3, Nol11, Ube2d2a, Rfwd3, Cast, Slc61a1, Mtf1, Mfap3, Smc3, Larp1, M6pr, Gorasp2, Cop1, Gmfb, Pdik1l, Aatf, Nup160, Tbccd1, Polr2b, Ep300, Prpf8, Urb2, Hectd1, Rmc1,
Pik3c3, Vti1a, Smg7, Rbm15b, Vps13d, Mbd2, Mycbp2, Riok1, Ankrd40, Prpf4, Taf2, Txndc11, Mapk14, Ccnk, Kpna4, Psme3, Wrn, Tpr, Srrd, Mmadhc, Tiprl, Snap23, Sel1l, Tmbim6, Ddx23,
Agfg1, Srp68, Tdp2, Usf3, Tsn, Ei24, Etv3, Pno1, Ppp1r11, Rbbp8, Ppfia1, Ik, Trim37, Pcyt1a, Xpo6, Ints12, Arcn1, Prcc, Zfp957, Serinc3, Rpf1, Zfp583, Cyb5r4, Cul2, Nfx1,
Wipf2, Vta1, Jak1, Srfbp1, Mtmr12, Atmin, Rabif, Derl1, Etf1, Usp22, Smarcc1, Coa7, Klhl20, Rtf2, Zfp317, Rpl7l1, Ddx1, Riox2, Itch, Gtf2h1, Parp4, Csnk2a1, Senp1, Tada2b, Cnih4,
Med1, Nop9, Clpx, Prpf40a, Brpf3, Gcc2, Toe1, Cebpg, Pes1, Msl3, Ogfod1, Trim62, Dazap2, Cers2, Zw10, Mcm3ap, Psmd11, Emc4, Usp42
